# Netoglitazone

Organism: Homo sapiens
Source: DSigDB
Evidence: text mining of abstracts

Genes named with it (1):
- CACNA1S (calcium voltage-gated channel subunit alpha1 S): PMID 20437557, 24106595, 20650892, 22131323, 25057870, 21596710
